# lagging strand elongation

Organism: Homo sapiens
Source: Harmonizome dataset GO Biological Process Annotations 2015
Set type: biological process

The synthesis of DNA from a template strand in a net 3' to 5' direction. Lagging strand DNA elongation proceeds by discontinuous synthesis of short stretches of DNA, known as Okazaki fragments, from RNA primers; these fragments are then joined by DNA ligase. Although each segment of nascent DNA is synthesized in the 5' to 3' direction, the overall direction of lagging strand synthesis is 3' to 5', mirroring the progress of the replication fork. (Gene Ontology, GO_0006273)

Genes (3):
LIG3, LIG4, POLA1

Link: http://amigo.geneontology.org/amigo/term/GO:0006273
